Organism: Macaca mulatta
Source: Gene Ontology annotations
Aspect: biological process
Evidence codes: IEA electronic annotation

Genes annotated directly (1):
- ABHD17B (abhydrolase domain containing 17B, depalmitoylase): involved in, IEA

Further genes annotated to more specific terms (3):
FYN, INS, PRNP

GO term: regulation of dendritic spine maintenance
Any process that modulates the frequency, rate or extent of dendritic spine maintenance.
Identifier: GO:1902950
Parent terms: is a regulation of postsynapse organization; is a regulation of plasma membrane bounded cell projection organization
Regulates: regulates dendritic spine maintenance
Child terms with annotated genes: negative regulation of dendritic spine maintenance (2); positive regulation of dendritic spine maintenance (1)
